GO term: extracellular matrix binding
Species: Xenopus laevis
Database: Gene Ontology annotations
Description: Binding to a component of the extracellular matrix.
Identifier: GO:0050840
Synonyms: extracellular matrix constituent binding
Parent terms: is a binding
Child terms with annotated genes: laminin binding (3)
Aspect: molecular function
Evidence codes: IEA electronic annotation

Genes annotated directly (1):
- smoc1.L (SPARC related modular calcium binding 1 L homeolog): enables, IEA

Further genes annotated to more specific terms (3):
- agrn.S (agrin S homeolog)
- rpsa.L (ribosomal protein SA L homeolog)
- rpsa.S (ribosomal protein SA S homeolog)
